Term: Simpson-Golabi-Behmel syndrome type 1
Species: Homo sapiens
Database: DISEASES (Jensen lab), knowledge channel; confidence from 1 to 5
Description: A syndrome characterized by pre- and postnatal overgrowth and craniofacial, skeletal, cardiac and renal abnormalities and has material basis in mutation in the gene encoding glypican-3 (GPC3) on chromosome Xq26.
Identifier: DOID:0060248
Synonyms: bulldog syndrome; DGSX; DGSX Golabi-Rosen syndrome; dysplasia gigantism syndrome, X-linked; Golabi-Rosen syndrome; mental retardation-overgrowth syndrome
Parent terms: is a X-linked recessive disease; is a intellectual disability; is a congenital heart disease; is a syndrome; is a Cardiac Arrhythmias; is a Gigantism

Genes annotated directly: confidence 5, MedlinePlus (4):
GPC3 GPC4 OFD1 PIGA
